# interferon alpha response (I) (M158.0)

Organism: Homo sapiens
Source: Blood transcription modules (Li and others, 2014)

Genes (16):
ADAMTS20, COL8A1, FGF5, IFNA10, IFNA14, IFNA16, IFNA4, IFNA7, IMPG2, ITGB4, LAMC2, LHCGR, MMP12, SFN, ST14, TNR
